Disease: Autosomal recessive spastic paraplegia type 71
Species: Homo sapiens
Database: Orphanet rare diseases and associated genes
Description: A type of autosomal recessive pure hereditary spastic paraplegia characterized by infancy onset of crural spastic paraperesis with scissors gait, extensor plantar response, and increased tendon reflexes. Neuroimaging reveals a thin corpus callosum and electromyography and nerve conduction velocity studies are normal.
Identifier: ORPHA:401840
Parent terms: is a Autosomal recessive pure spastic paraplegia

Associated genes (1):
- ZFR (zinc finger RNA binding protein): disease-causing germline mutation(s), PMID:24482476
